# RPS8

Organism: Homo sapiens
Source: Enrichr library huMAP
Set type: proteins that physically interact with the named protein or belong to its complex
Resource: http://proteincomplexes.org/

Genes (27):
EBNA1BP2, FAU, G3BP1, G3BP2, HNRNPC, HSP90AB1, PES1, RIOX2, RPF2, RPL11, RPL21, RPL27A, RPL3, RPL30, RPL36AL, RPL39, RPL3L, RPS15A, RPS17, RPS20, RPS27, RPS3, RPS5, RPS9, SND1,
TSR1, TUFM
